Organism: Danio rerio
Source: Gene Ontology annotations
Aspect: molecular function
Evidence codes: IBA biological aspect of ancestor; IEA electronic annotation

Genes annotated directly (2):
- nt5c2a (5'-nucleotidase, cytosolic IIa): enables, IEA
- nt5c2b (5'-nucleotidase, cytosolic IIb): enables, IBA

GO term: nucleoside phosphotransferase activity
Catalysis of the reaction: a nucleotide + a 2'-deoxynucleoside = a nucleoside + a 2'-deoxynucleoside 5'-monophosphate.
Identifier: GO:0050146
Parent terms: is a phosphotransferase activity, alcohol group as acceptor; is a nucleobase-containing compound kinase activity
